iris morphogenesis
Bos taurus, Gene Ontology annotations

The process in which the iris is generated and organized. The iris is an anatomical structure in the eye whose opening forms the pupil. The iris is responsible for controlling the diameter and size of the pupil and the amount of light reaching the retina.

Identifier: GO:0061072
Parent terms: is a anatomical structure morphogenesis; part of camera-type eye morphogenesis
Aspect: biological process
Evidence codes: IEA electronic annotation

Genes annotated directly (2):
- FOXE3 (forkhead box E3): involved in, IEA
- HIPK2 (homeodomain interacting protein kinase 2): involved in, IEA
